# GOBP_MITOTIC_METAPHASE_CHROMOSOME_ALIGNMENT

Organism: Homo sapiens
Source: MSigDB 2026.2.Hs, GO biological process

mitotic metaphase chromosome alignment

Members (70):
H3Y2 SKA1 KIF14 KIF22 CHAMP1 PINX1 CENPC VPS4A MAD1L1 CDCA8 CUL3 CENPE PSRC1 CHMP4B SPDL1 DCTN2 CHMP1B MAPRE1 CHMP4A VPS4B CHMP2A SEH1L H3-3A CHMP4BP1 TTK
CCNB1 KIFC1 AURKB CHMP7 CHMP4C KIF18A SIRT1 CHMP6 H3-7 CHMP1A KAT5 CHMP2B EML4 RAB11A SKA3 H3-3B NUDC CHMP5 SKA2 ZW10 CDC23 H3-5 H3Y1 BECN1 RMDN1
PIBF1 ANKRD53 CDK1 KAT2B HNRNPU CDT1 RRS1 CENPA NUF2 INCENP NDC80 NUP62 BIRC5 EML3 KIF2C KPNB1 CHMP3 CCDC66 MIS12 BOD1

Exact source: GO:0007080
